nuclear protein quality control by the ubiquitin-proteasome system
Dictyostelium discoideum, Gene Ontology annotations

A protein quality control pathway that results in the breakdown of misfolded, damaged or unassembled proteins via a mechanism in which the proteins are ubiquitinated, and then targeted to nuclear proteasomes for degradation.

Identifier: GO:0071630
Synonyms: nucleus-associated proteasomal ubiquitin-dependent protein breakdown; nucleus-associated proteasomal ubiquitin-dependent protein catabolism; nucleus-associated proteasomal ubiquitin-dependent protein degradation; ubiquitin-dependent catabolism of misfolded proteins by nucleus-associated proteasome
Parent terms: is a protein quality control for misfolded or incompletely synthesized proteins; is a proteasome-mediated ubiquitin-dependent protein catabolic process; part of cellular response to misfolded protein
Aspect: biological process
Evidence codes: IBA biological aspect of ancestor; IEA electronic annotation

Genes annotated directly (1):
- DDB_G0277787 (hypothetical protein): involved in, IEA; IBA
